# PCDHA8

Organism: Homo sapiens
Source: Harmonizome dataset Pathway Commons Protein-Protein Interactions
Set type: interacting protein
Association: protein-protein associations from low-throughput or high-throughput protein-protein interaction data
Measurement: association by data aggregation

protocadherin alpha 8. This gene is a member of the protocadherin alpha gene cluster, one of three related gene clusters tandemly linked on chromosome five that demonstrate an unusual genomic organization similar to that of B-cell and T-cell receptor gene clusters. The alpha gene cluster is composed of 15 cadherin superfamily genes related to the mouse CNR genes and consists of 13 highly similar and 2 more distantly related coding sequences. The tandem array of 15 N-terminal exons, or variable exons, are followed by downstream C-terminal exons, or constant exons, which are shared by all genes in the cluster. The large, uninterrupted N-terminal exons each encode six cadherin ectodomains while the C-terminal exons encode the cytoplasmic domain. These neural cadherin-like cell adhesion proteins are integral plasma membrane proteins that most likely play a critical role in the establishment and function of specific cell-cell connections in the brain. Alternative splicing has been observed and additional variants have been suggested but their full-length nature has yet to be determined. [provided by RefSeq, Jul 2008] (NCBI Entrez Gene Database, 56140)

Genes (14):
CRK CSNK2A1 CSNK2A2 CSNK2B CTNND1 CTNND2 EGFR ERBB2 ERBB3 ERBB4 FER FYN PTPN1 SRC

Link: http://www.ncbi.nlm.nih.gov/gene/56140
